Organism: Mus musculus
Source: Mouse Genome Informatics, Mammalian Phenotype annotations of single-gene genotypes (part 2 of 3)

Genes whose perturbation gives this phenotype, continued:
- Fkbp6: Fkbp6<tm1Pngr>/Fkbp6<tm1Pngr> PMID:12764197
- fl: fl/fl
- Fmn1: Fmn1<ld-3J>/Fmn1<ld-3J>
- Fndc3a (fibronectin type III domain containing 3A): Fndc3a<sys>/Fndc3a<sys> PMID:1759682; Fndc3a<sys>/Fndc3a<sys> PMID:16904100; Fndc3a<Gt(RRP208)Byg>/Fndc3a<sys> PMID:16904100; 1 more
- Fndc9: Fndc9<tm1.1(KOMP)Vlcg>/Fndc9<tm1.1(KOMP)Vlcg>
- Foxi1: Foxi1<tm1Sven>/Foxi1<tm1Sven> PMID:16932748
- Foxo4: Foxo4<tm1.1(KOMP)Vlcg>/Foxo4<tm1.1(KOMP)Vlcg>
- Foxp3: Foxp3<sf>/Y PMID:16590412; Foxp3<tm2Flv>/Y PMID:17220876
- Frey1: Frey1<tm1.1(KOMP)Vlcg>/Frey1<tm1.1(KOMP)Vlcg>; Frey1<tm1.1(KOMP)Vlcg>/Frey1<tm1.1(KOMP)Vlcg> PMID:35960805; Frey1<em2Osb>/Frey1<em2Osb> PMID:36787362
- Fsip1: Fsip1<em1(IMPC)Bay>/Fsip1<em1(IMPC)Bay>
- Fsip2: Fsip2<em1Nali>/Fsip2<em1Nali> PMID:34125190
- Fus: Fus<tm1(DDIT3)Dron>/Fus<tm1(DDIT3)Dron> PMID:10654943
- Fzd4: Fzd4<tm1Nat>/Fzd4<tm1Nat> PMID:16093361
- Gal3st1: Gal3st1<tm1Kho>/Gal3st1<tm1Kho> PMID:11917099
- Galnt3: Galnt3<tm1Mjec>/Galnt3<tm1Mjec> PMID:19213845; Galnt3<tcal>/Galnt3<tcal> PMID:22912827; Galnt3<tm1Tok>/Galnt3<tm1Tok> PMID:23052838
- Galntl5: Galntl5<tm1Nari>/Galntl5<+> PMID:24398516
- Gamt: Gamt<tm1Isb>/Gamt<tm1Isb> PMID:15028668
- Gapdhs: Gapdhs<tm1Dao>/Gapdhs<tm1Dao> PMID:15546993
- Garin1b: Garin1b<em1Osb>/Garin1b<em1Osb> PMID:34714330
- Garin3: Garin3<em1Osb>/Garin3<em1Osb> PMID:38935810
- Gas2l1: Gas2l1<tm1.1(KOMP)Vlcg>/Gas2l1<tm1.1(KOMP)Vlcg>
- Gas2l2 (growth arrest-specific 2 like 2): Gas2l2<tm1a(KOMP)Wtsi>/Gas2l2<tm1a(KOMP)Wtsi>
- Gatm: Gatm<tm1.1Isb>/Gatm<tm1.1Isb> PMID:23026748; Gatm<tm1b(KOMP)Wtsi>/Gatm<tm1b(KOMP)Wtsi>
- Gcgr: Gcgr<tm1.1(KOMP)Vlcg>/Gcgr<tm1.1(KOMP)Vlcg>
- Gdf7: Gdf7<tm1Kng>/Gdf7<tm1Kng> PMID:11356025
- Gga1 (golgi associated, gamma adaptin ear containing, ARF binding protein 1): Gga1<tm1.1(KOMP)Vlcg>/Gga1<tm1.1(KOMP)Vlcg>
- Ggnbp1: Ggnbp1<em1Lchao>/Ggnbp1<em1Lchao> PMID:32139124
- Ggnbp2: Ggnbp2<tm1Bbs>/Ggnbp2<tm1Bbs> PMID:28592902; Ggnbp2<Gt(IST12476F10)Tigm>/Ggnbp2<Gt(IST12476F10)Tigm> PMID:28823874
- Ggt1: Ggt1<tm1Zuk>/Ggt1<tm1Zuk> PMID:11089562; Ggt1<enu1>/Ggt1<enu1> PMID:9139708
- Gh: Gh<tm1.1(KOMP)Vlcg>/Gh<tm1.1(KOMP)Vlcg>
- Gja1: Gja1<tm2(Gjb1)Kwi>/Gja1<tm2(Gjb1)Kwi> PMID:10996788; Gja1<tm3(Gja5)Kwi>/Gja1<tm3(Gja5)Kwi> PMID:10996788; Gja1<tm7(Gja2)Kwi>/Gja1<tm7(Gja2)Kwi> PMID:17408477
- Gk2: Gk2<em#Juhu>/Gk2<em#Juhu> PMID:28852571; Gk2<em1Osb>/Gk2<em1Osb> PMID:30662012; Gk2<em1(IMPC)J>/Gk2<em1(IMPC)J>
- Glra1: Glra1<spd>/Glra1<spd> PMID:3429842
- Gmnc: Gmnc<tm1.1Strc>/Gmnc<tm1.1Strc> PMID:26933123
- Gnl1: Gnl1<em1(IMPC)Tcp>/Gnl1<em1(IMPC)Tcp>
- Gnpat: Gnpat<tm1Just>/Gnpat<tm1Just> PMID:12874108
- Gnrhr: Gnrhr<Gt(181A6)Cmhd>/Gnrhr<Gt(181A6)Cmhd> PMID:20068010; Gnrhr<hh>/Gnrhr<hh> PMID:22918878
- Golga2: Golga2<tm1.2Baos>/Golga2<tm1.2Baos> PMID:28055014
- Golga3: Golga3<repro27>/Golga3<repro27> PMID:23495255; Golga3<Tg(06MGMT)T604Kccri>/Golga3<Tg(06MGMT)T604Kccri> PMID:9892724; Golga3<tm1b(EUCOMM)Hmgu>/Golga3<tm1b(EUCOMM)Hmgu>
- Gopc: Gopc<tm1.1Tno>/Gopc<tm1.1Tno> PMID:12149515
- Gorasp2: Gorasp2<tm1.1Maal>/Gorasp2<tm1.1Maal> PMID:28617811
- Gpat2: Gpat2<tm1.1Nkn>/Gpat2<tm1.1Nkn> PMID:30951587
- Gpx4: Gpx4<tm3Marc>/Gpx4<tm3Marc> PMID:19417079
- Grid2: Grid2<ho-5J>/Grid2<ho-5J>; Grid2<ho-cpr>/Grid2<ho-cpr>; Grid2<ho-Btlr>/Grid2<ho-Btlr>; 2 more
- Grm1: Grm1<crv4>/Grm1<crv4> PMID:16964410
- Gsk3a: Gsk3a<tm1.2Svij>/Gsk3a<tm1.2Svij> PMID:25568307
- Gt(ROSA)26Sor: Gt(ROSA)26Sor<tm1.1(Sstr3/GFP)Bky>/Gt(ROSA)26Sor<+> PMID:23819925; Gt(ROSA)26Sor<tm2.1(CAG-EGFP,-DTA*G128D)Pjen>/Gt(ROSA)26Sor<tm2.1(CAG-EGFP,-DTA*G128D)Pjen>; Gt(ROSA)26Sor<tm1.1(Loxl2)Acan>/Gt(ROSA)26Sor<tm1.1(Loxl2)Acan> PMID:25759215
- Gtf2a1: Gtf2a1<tm1.1Jjdh>/Gtf2a1<tm1.1Jjdh> PMID:24176642
- Gtsf1: Gtsf1<tm1Miya>/Gtsf1<tm1Miya> PMID:19735653
- Guf1: Guf1<tm1.1Nju>/Guf1<tm1.1Nju> PMID:27065197
- Gusb: Gusb<mps>/Gusb<mps>; Gusb<mps>/Gusb<mps> PMID:2495302
- Gy: Gy/Y PMID:3460077
- Gykl1: Gykl1<em#Juhu>/Gykl1<em#Juhu> PMID:28852571
- H1f7: H1f7<tm1Yoni>/H1f7<tm1Yoni> PMID:16055721
- H2al2a: H2al2a<em1(IMPC)Wtsi>/H2al2a<em1(IMPC)Wtsi>
- H2bl1: H2bl1<tm1b(EUCOMM)Wtsi>/H2bl1<tm1b(EUCOMM)Wtsi>
- H3f3b: H3f3b<tm1.2Mnn>/H3f3b<+> PMID:23315948; H3f3b<tm1.1Psk>/H3f3b<tm1.1Psk> PMID:23570311
- H3f4: H3f4<em1Osb>/H3f4<em1Osb> PMID:28099840
- Hbs1l: Hbs1l<tm1a(KOMP)Wtsi>/Hbs1l<tm1a(KOMP)Wtsi> PMID:30707697
- Hddc3: Hddc3<tm1.1(KOMP)Vlcg>/Hddc3<tm1.1(KOMP)Vlcg>
- Hdlk: Hdlk/Hdlk
- Hectd3: Hectd3<tm1(NCOM)Cmhd>/Hectd3<tm1(NCOM)Cmhd>
- Helq: Helq<em1(IMPC)Mbp>/Helq<em1(IMPC)Mbp>
- hem6: hem6/hem6 PMID:18780836
- Henmt1 (HEN1 methyltransferase homolog 1 (Arabidopsis)): Henmt1<pin>/Henmt1<pin> PMID:26496356; Henmt1<em2Pdz>/Henmt1<em2Pdz>
- Herc1: Herc1<em3(IMPC)Wtsi>/Herc1<em3(IMPC)Wtsi>
- Herc2: Herc2<jdf2-3R>/Herc2<jdf2-3R>; Herc2<jdf2-1R>/Herc2<jdf2-1R>; Herc2<jdf2-2R>/Herc2<jdf2-2R>; 2 more
- Hfm1: Hfm1<Gt(OST347241)Lex>/Hfm1<Gt(OST347241)Lex> PMID:23555294
- Hip1: Hip1<tm2.1Tsr>/Hip1<tm2.1Tsr> PMID:14998932
- Hipk4: Hipk4<tm1b(KOMP)Mbp>/Hipk4<tm1b(KOMP)Mbp>; Hipk4<tm1b(KOMP)Mbp>/Hipk4<tm1b(KOMP)Mbp> PMID:32163033
- Hjv: Hjv<tm1Arbr>/Hjv<tm1Arbr> PMID:16075058
- Hmga1: Hmga1<tm1Cha>/Hmga1<+> PMID:12874803
- Hmga2: Hmga2<tm1Cha>/Hmga2<tm1Cha> PMID:12032866; Hmga2<pg>/Hmga2<pg> PMID:14794889; Hmga2<em1Sson>/Hmga2<em1Sson> PMID:34878116
- hml: hml/hml PMID:21179397
- Hoatz: Hoatz<em1Seta>/Hoatz<em1Seta> PMID:32248064
- Hook1: Hook1<em1(IMPC)Tcp>/Hook1<em1(IMPC)Tcp>
- Hormad1: Hormad1<tm1Rajk>/Hormad1<tm1Rajk> PMID:21079677; Hormad1<tm1Atot>/Hormad1<tm1Atot> PMID:21478856; Hormad1<tm1.2Atot>/Hormad1<tm1.2Atot> PMID:21478856; 1 more
- Hormad2: Hormad2<tm1Atot>/Hormad2<tm1Atot> PMID:22549958; Hormad2<tm1.2Atot>/Hormad2<tm1.2Atot> PMID:22549958; Hormad2<tm1Kura>/Hormad2<tm1Kura> PMID:23039116; 1 more
- Hoxa: Hoxa<tm1.1Ssp>/Hoxa<tm1.1Ssp> PMID:23760953
- Hoxa10: Hoxa10<tm1Rilm>/Hoxa10<tm1Rilm> PMID:7700356; Hoxa10<tm1Ipc>/Hoxa10<tm1Ipc> PMID:7667266
- Hoxa11: Hoxa11<tm1Ssp>/Hoxa11<tm1Ssp> PMID:7789268; Hoxa11<tm1Dmwe>/Hoxa11<tm1Dmwe> PMID:18942146
- Hoxa13: Hoxa13<Hd>/Hoxa13<Hd> PMID:10569982
- Hoxd: Hoxd<tm1.1Ssp>/Hoxd<tm1.1Ssp> PMID:23760953
- Hoxd11: Hoxd11<tm1Ipc>/Hoxd11<tm1Ipc> PMID:7816839
- Hoxd13: Hoxd13<tm1Ddu>/Hoxd13<tm1Ddu> PMID:8106170; Hoxd13<spdh>/Hoxd13<spdh> PMID:9580668; Hoxd13<Dyc>/Hoxd13<Dyc> PMID:19546318
- hpc: hpc/hpc PMID:6841964
- Hsd17b14 (hydroxysteroid (17-beta) dehydrogenase 14): Hsd17b14<tm1Lex>/Hsd17b14<tm1Lex>
- Hsd17b4: Hsd17b4<tm1Baes>/Hsd17b4<tm1Baes> PMID:16484321
- Hsdl2: Hsdl2<em1(IMPC)Bay>/Hsdl2<em1(IMPC)Bay>
- Hsf2bp: Hsf2bp<tm1b(EUCOMM)Hmgu>/Hsf2bp<tm1b(EUCOMM)Hmgu> PMID:32345962; Hsf2bp<em1Roka>/Hsf2bp<em1Roka> PMID:31242413
- Hsf5: Hsf5<em1(IMPC)J>/Hsf5<em1(IMPC)J>; Hsf5<em1Asla>/Hsf5<em1Asla> PMID:37206036
- Hsfy2: Hsfy2<em1(IMPC)J>/Hsfy2<em1(IMPC)J>
- Hsp90aa1: Hsp90aa1<Gt(XE444)Byg>/Hsp90aa1<Gt(XE444)Byg> PMID:21209834; Hsp90aa1<Gt(S17-2G1)Sor>/Hsp90aa1<Gt(S17-2G1)Sor> PMID:21209834; Hsp90aa1<Tg(Tyr)2396BOve>/Hsp90aa1<Tg(Tyr)2396BOve>; 2 more
- Hspa2: Hspa2<tm1Dix>/Hspa2<tm1Dix> PMID:8622925
- Hspa4: Hspa4<tm1Imad>/Hspa4<tm1Imad> PMID:21487003
- Hspbp1: Hspbp1<tm1Jhoh>/Hspbp1<tm1Jhoh> PMID:24899640
- hubb: hubb/hubb PMID:4086788
- Hydin: Hydin<hy3>/Hydin<hy3>
- Idh3b (isocitrate dehydrogenase 3 (NAD+) beta): Idh3b<em1(IMPC)J>/Idh3b<em1(IMPC)J>
- Ift56: Ift56<hop>/Ift56<hop> PMID:5088020; Ift56<hop-hpy>/Ift56<hop-hpy> PMID:872193
- Igsf11: Igsf11<tm1b(KOMP)Wtsi>/Igsf11<tm1b(KOMP)Wtsi>
- Il18rap: Il18rap<tm1b(KOMP)Wtsi>/Il18rap<tm1b(KOMP)Wtsi>
- Il2rb: Il2rb<tm1b(EUCOMM)Hmgu>/Il2rb<tm1b(EUCOMM)Hmgu>
- Il3: Il3<tm1.1(KOMP)Mbp>/Il3<tm1.1(KOMP)Mbp>
- Immp2l (IMP2 inner mitochondrial membrane peptidase-like (S. cerevisiae)): Immp2l<Tg(Tyr)979Ove>/Immp2l<Tg(Tyr)979Ove> PMID:18094351
- inft2: inft2/inft2 PMID:12955145
- inft4: inft4/inft4 PMID:12955145
- inft5: inft5/inft5 PMID:12955145
- inft8: inft8/inft8 PMID:12955145
- inft9: inft9/inft9 PMID:12955145
- Ing2: Ing2<tm1.1Ccha>/Ing2<tm1.1Ccha> PMID:21124965
- Inha (inhibin alpha): Inha<tm1Bay>/Inha<tm1Bay> PMID:1448148
- Inpp5b: Inpp5b<tm1Nbm>/Inpp5b<tm1Nbm> PMID:9593760; Inpp5b<tm1Nbm>/Inpp5b<tm1Nbm> PMID:11784089; Inpp5b<tm2.1Nbm>/Inpp5b<tm2.1Nbm> PMID:11784089
- Insl3: Insl3<tm1Par>/Insl3<tm1Par> PMID:10391220; Insl3<tm1Imad>/Insl3<tm1Imad> PMID:10319319
- Insl5: Insl5<tm1Imad>/Insl5<tm1Imad> PMID:22822165
- Insl6 (insulin-like 6): Insl6<tm1Imad>/Insl6<tm1Imad> PMID:19520787
- Ip6k1: Ip6k1<tm1.1Snyd>/Ip6k1<tm1.1Snyd> PMID:18268345
- Iqcg: Iqcg<esgd12d>/Iqcg<esgd12d> PMID:12855593; Iqcg<tm1a(EUCOMM)Wtsi>/Iqcg<tm1a(EUCOMM)Wtsi> PMID:24849454
- Iqch: Iqch<em2Alfon>/Iqch<em2Alfon> PMID:36975404
- Iqcn: Iqcn<em1Cya>/Iqcn<em1Cya> PMID:36321563
- Iqub: Iqub<tm1.1(KOMP)Vlcg>/Iqub<tm1.1(KOMP)Vlcg>; Iqub<em1Mngx>/Iqub<em1Mngx> PMID:36417862
- Irgc: Irgc<em1(IMPC)Tcp>/Irgc<em1(IMPC)Tcp>
- Ivl: Ivl<tm1b(KOMP)Wtsi>/Ivl<tm1b(KOMP)Wtsi>
- Izumo1 (izumo sperm-egg fusion 1): Izumo1<tm1Osb>/Izumo1<tm1Osb> PMID:15759005
- Jade1 (jade family PHD finger 1): Jade1<tm1b(KOMP)Wtsi>/Jade1<tm1b(KOMP)Wtsi>
- Jam3: Jam3<tm1Rha>/Jam3<tm1Rha> PMID:15372036; Jam3<tm1.2Chav>/Jam3<tm1.2Chav> PMID:21593193; Jam3<tm1.1(KOMP)Vlcg>/Jam3<tm1.1(KOMP)Vlcg>; 1 more
- jg: jg/jg
- Jund: Jund<tm1Mya>/Jund<tm1Mya> PMID:10654608
- Kash5: Kash5<tm1b(KOMP)Wtsi>/Kash5<tm1b(KOMP)Wtsi> PMID:24062341; Kash5<em1(IMPC)J>/Kash5<em1(IMPC)J>
- Katnal1: Katnal1<1H>/Katnal1<1H> PMID:22654668
- Katnal2: Katnal2<m1Anu>/Katnal2<m1Anu> PMID:29136647; Katnal2<tm1a(EUCOMM)Wtsi>/Katnal2<tm1a(EUCOMM)Wtsi> PMID:29136647; Katnal2<m1Anu>/Katnal2<tm1a(EUCOMM)Wtsi> PMID:29136647; 2 more
- Katnb1 (katanin p80 (WD40-containing) subunit B 1): Katnb1<taily>/Katnb1<taily> PMID:22654669
- Kbtbd2 (kelch repeat and BTB (POZ) domain containing 2): Kbtbd2<m1Btlr>/Kbtbd2<m1Btlr> PMID:27708159
- Kcng4: Kcng4<tm1(KOMP)Vlcg>/Kcng4<tm1(KOMP)Vlcg> PMID:27677211
- Kcnj6: Kcnj6<wv>/Kcnj6<wv> PMID:8081012; Kcnj6<wv>/Kcnj6<+> PMID:9023358
- Kcnn2: Kcnn2<bc>/Kcnn2<bc> PMID:6949984; Kcnn2<bc-3J>/Kcnn2<bc-3J> PMID:6949984; Kcnn2<bc-7J>/Kcnn2<bc-7J>; 1 more
- Kcnu1: Kcnu1<tm1Cmsa>/Kcnu1<tm1Cmsa> PMID:20138882; Kcnu1<tm1.2Clin>/Kcnu1<tm1.2Clin> PMID:21427226
- Kctd19: Kctd19<em1(IMPC)J>/Kctd19<em1(IMPC)J>; Kctd19<em1Osb>/Kctd19<em1Osb> PMID:33961623; Kctd19<em2Osb>/Kctd19<em2Osb> PMID:33961623; 1 more
- Kdm3a (lysine (K)-specific demethylase 3A): Kdm3a<Gt(YHA186)Byg>/Kdm3a<Gt(YHA186)Byg> PMID:17943087; Kdm3a<tm1Jxu>/Kdm3a<tm1Jxu> PMID:19910458; Kdm3a<em1(IMPC)Mbp>/Kdm3a<em1(IMPC)Mbp>
- Khdrbs1: Khdrbs1<tm1Rchd>/Khdrbs1<tm1Rchd> PMID:16362077
- Kif18a: Kif18a<gcd2>/Kif18a<gcd2> PMID:16822657; Kif18a<tm1Zgwg>/Kif18a<tm1Zgwg> PMID:20981276
- Kif6: Kif6<em1(IMPC)Ccpcz>/Kif6<em1(IMPC)Ccpcz>
- Kif9: Kif9<em1(IMPC)Mbp>/Kif9<em1(IMPC)Mbp>
- Kiss1: Kiss1<tm1Rla>/Kiss1<tm1Rla> PMID:17595229
- Kiss1r: Kiss1r<tm1Gstn>/Kiss1r<tm1Gstn> PMID:14652023; Kiss1r<tm1Rla>/Kiss1r<tm1Rla> PMID:17595229; Kiss1r<tm1.1Lex>/Kiss1r<tm1.1Lex> PMID:22067321; 1 more
- Kit: Kit<Ssm>/Kit<+>; Kit<W-ei>/Kit<W-ei>; Kit<W-1Bao>/Kit<+>; 10 more
- Kitl: Kitl<Sl-17H>/Kitl<Sl-17H> PMID:1383087; Kitl<Sl-m>/Kitl<Sl-m>
- Klhl10: Klhl10<tm1Zuk>/Klhl10<+> PMID:15136734; Klhl10<tm1b(KOMP)Wtsi>/Klhl10<tm1b(KOMP)Wtsi>
- Kmt2e: Kmt2e<tm1.1Hjf>/Kmt2e<tm1.1Hjf> PMID:18952892; Kmt2e<tm1Apa>/Kmt2e<tm1Apa> PMID:18854576
- Kpna2: Kpna2<em1(IMPC)Mbp>/Kpna2<em1(IMPC)Mbp>; Kpna2<em1Alfon>/Kpna2<em1Alfon> PMID:37456838
- Kpna6: Kpna6<tm1Bdr>/Kpna6<tm1Bdr> PMID:34473250
- L1cam (L1 cell adhesion molecule): L1cam<tm1Sor>/Y PMID:9427628
- L2hgdh (L-2-hydroxyglutarate dehydrogenase): L2hgdh<em1(IMPC)Tcp>/L2hgdh<em1(IMPC)Tcp>
- Large1 (LARGE xylosyl- and glucuronyltransferase 1): Large1<enr-Tg(MbpReg)36Pop>/Large1<enr-Tg(MbpReg)36Pop> PMID:7506762; Large1<myd-3J>/Large1<myd-3J>
- Lbr: Lbr<ic>/Lbr<ic>; Lbr<Gt(XE569)Byg>/Lbr<Gt(XE569)Byg> PMID:18621876
- Lca5l: Lca5l<em1(IMPC)Ics>/Lca5l<em1(IMPC)Ics>
- Ldhc (lactate dehydrogenase C): Ldhc<tm1Erg>/Ldhc<tm1Erg> PMID:18367675
- Lep: Lep<ob>/Lep<ob> PMID:12000791; Lep<ob>/Lep<ob> PMID:6393185; Lep<tm1.2Gvcao>/Lep<tm1.2Gvcao> PMID:25116704; 1 more
- Lepr: Lepr<db-Pas>/Lepr<db-Pas> PMID:3882910; Lepr<db-NCSU>/Lepr<db-NCSU> PMID:10666131; Lepr<tm1Yli>/Lepr<tm1Yli> PMID:19015522; 3 more
- Lfng: Lfng<tm1Rjo>/Lfng<tm1Rjo> PMID:18234727
- Lgr4: Lgr4<Gt(pU-21)1Kymm>/Lgr4<Gt(pU-21)1Kymm> PMID:17079737; Lgr4<Gt(pGT0TMpfs)1Wcs>/Lgr4<Gt(pGT0TMpfs)1Wcs> PMID:16406039
- Lhb: Lhb<tm1Kmr>/Lhb<tm1Kmr> PMID:17350160
- Lhcgr: Lhcgr<tm1Hht>/Lhcgr<tm1Hht> PMID:11145748; Lhcgr<tm1Zmlei>/Lhcgr<tm1Zmlei> PMID:11145749
- Lhx9: Lhx9<tm1Lmgd>/Lhx9<tm1Lmgd> PMID:10706291
- Lipe: Lipe<tm1Ishi>/Lipe<tm1Ishi> PMID:10639158; Lipe<tm1Gam>/Lipe<tm1Gam> PMID:11564684; Lipe<tm1Land>/Lipe<tm1Land> PMID:12835327; 1 more
- Lkaaear1 (LKAAEAR motif containing 1 (IKAAEAR murine motif)): Lkaaear1<em1(IMPC)J>/Lkaaear1<em1(IMPC)J>
- Lmna: Lmna<tm1Rben>/Lmna<tm1Rben> PMID:23382700
- Lmtk2: Lmtk2<tm1Tya>/Lmtk2<tm1Tya> PMID:17158803; Lmtk2<em1(IMPC)Mbp>/Lmtk2<em1(IMPC)Mbp>
- Lmx1a: Lmx1a<dr-6J>/Lmx1a<dr-6J> PMID:10444330
- Lnpk: Lnpk<Ul>/Lnpk<+>; Lnpk<Ul>/Lnpk<+> PMID:2338491
- Lpin1: Lpin1<fld>/Lpin1<fld> PMID:2050689; Lpin1<fld-2J>/Lpin1<fld-2J> PMID:11138012
- Lrguk: Lrguk<Kaos>/Lrguk<Kaos> PMID:25781171
- Lrig3: Lrig3<em1(IMPC)Ccpcz>/Lrig3<em1(IMPC)Ccpcz>
- Lrp8: Lrp8<tm1Her>/Lrp8<tm1Her> PMID:10380922
- Lrrc23: Lrrc23<tm1a(EUCOMM)Wtsi>/Lrrc23<tm1a(EUCOMM)Wtsi>; Lrrc23<em1Mngx>/Lrrc23<em1Mngx> PMID:34585727; Lrrc23<em2Mngx>/Lrrc23<em2Mngx> PMID:34585727
- Lrrc46: Lrrc46<em1Cya>/Lrrc46<em1Cya> PMID:35955660
- Lrrc56: Lrrc56<em1(IMPC)Tcp>/Lrrc56<em1(IMPC)Tcp>
- Lrrc71: Lrrc71<tm1a(KOMP)Wtsi>/Lrrc71<tm1a(KOMP)Wtsi>
- Lrrcc1: Lrrcc1<tm1b(EUCOMM)Wtsi>/Lrrcc1<tm1b(EUCOMM)Wtsi>
- lsgd9a: lsgd9a/lsgd9a PMID:12855593
- Lsr: Lsr<tm1Mdar>/Lsr<tm1Mdar> PMID:15265030
- Lvs: Lvs/Lvs<+> PMID:1946451; Dms/Dms<+> PMID:11870080
- Ly6k: Ly6k<tm1Osb>/Ly6k<tm1Osb> PMID:24501175
- Lypd4: Lypd4<em1Eyx>/Lypd4<em1Eyx> PMID:32040177
- lz: lz/lz
- M1ap (meiosis 1 associated protein): M1ap<Gt(RRO290)Byg>/M1ap<Gt(RRO290)Byg> PMID:23269666
- Mab21l1: Mab21l1<tm1Nao>/Mab21l1<tm1Nao> PMID:12642482
- Mad2l2: Mad2l2<repro22>/Mad2l2<repro22>; Mad2l2<tm1Ymu>/Mad2l2<tm1Ymu> PMID:23463509; Mad2l2<repro22>/Mad2l2<repro22> PMID:24356953; 1 more
- Mael (maelstrom spermatogenic transposon silencer): Mael<tm1Bort>/Mael<tm1Bort> PMID:18694567
- Man2a2: Man2a2<tm1Mfu>/Man2a2<tm1Mfu> PMID:11778047
- Map2: Map2<repro4>/Map2<repro4>
- Map3k4: Map3k4<tm1Glj>/Map3k4<tm1Glj> PMID:16199873
- Map7 (microtubule-associated protein 7): Map7<Gt(ROSABetageo)1Sor>/Map7<Gt(ROSABetageo)1Sor> PMID:10837026; Map7<mshi>/Map7<mshi> PMID:19329343; Map7<Gt(ROSABetageo)1Sor>/Map7<mshi> PMID:19329343; 2 more
- Mapk6: Mapk6<em1(IMPC)Mbp>/Mapk6<em1(IMPC)Mbp>
- Mapk8ip2: Mapk8ip2<tm1Rjd>/Mapk8ip2<tm1Rjd> PMID:17875667
- Marchf6: Marchf6<tm1b(EUCOMM)Hmgu>/Marchf6<tm1b(EUCOMM)Hmgu>
- Maz: Maz<em#Mhll>/Maz<em#Mhll> PMID:29432158
- Mcidas: Mcidas<em2(IMPC)Tcp>/Mcidas<em2(IMPC)Tcp>; Mcidas<em1Sroy>/Mcidas<em1Sroy> PMID:30877126
- Mcm8: Mcm8<tm1.1Geno>/Mcm8<tm1.1Geno> PMID:22771120
- Mcmdc2: Mcmdc2<tm3b(EUCOMM)Hmgu>/Mcmdc2<tm3b(EUCOMM)Hmgu> PMID:27760146
- Mcph1: Mcph1<tm1.2Kali>/Mcph1<tm1.2Kali> PMID:20107607
- Mdc1: Mdc1<Gt(OST441263)Lex>/Mdc1<Gt(OST441263)Lex> PMID:16427009; Mdc1<em1(IMPC)Bay>/Mdc1<em1(IMPC)Bay>
- Mecp2: Mecp2<tm1Vnar>/Y PMID:20163734; Mecp2<tm1.1Vnar>/Mecp2<tm1.1Vnar>
- Mei1: Mei1<m1Jcs>/Mei1<m1Jcs> PMID:10700192; Mei1<em1(IMPC)Bay>/Mei1<em1(IMPC)Bay>
- mei2-7: mei2-7/mei2-7 PMID:12855593
- mei7: mei7/mei7 PMID:12855593
- Meig1: Meig1<tm1.2Zzha>/Meig1<tm1.2Zzha> PMID:19805151; Meig1<tm1Shpi>/Meig1<tm1Shpi> PMID:20004656
- Meikin: Meikin<tm1Yow>/Meikin<tm1Yow> PMID:25533956
- Meiob: Meiob<tm1.1Ics>/Meiob<tm1.1Ics> PMID:24068956
- Meioc (meiosis specific with coiled-coil domain): Meioc<tm1a(KOMP)Wtsi>/Meioc<tm1a(KOMP)Wtsi> PMID:26742488
- Mettl13: Mettl13<tm1Kmgen>/Mettl13<+> PMID:30178547
- Mettl5: Mettl5<em1Schne>/Mettl5<em1Schne> PMID:32217665
- Mgat2: Mgat2<tm1.1Jxm>/Mgat2<tm1.1Jxm> PMID:11805078
- Mir9-3: Mir9-3<tm1Sia>/Mir9-3<tm1Sia> PMID:21368052
- Mitf: Mitf<Mi-Crc>/Mitf<Mi-Crc>; Mitf<mi-enu5>/Mitf<mi-enu5> PMID:15081122; Mitf<mi-Mhdabcc2>/Mitf<mi-Mhdabcc2> PMID:15081122
- mix: mix/mix<+> PMID:11718241
- Mkks: Mkks<tm1Vcs>/Mkks<tm1Vcs> PMID:15772095
- Mkrn2: Mkrn2<tm1b(KOMP)Wtsi>/Mkrn2<tm1b(KOMP)Wtsi>; Mkrn2<tm1.1Bhj>/Mkrn2<tm1.1Bhj> PMID:28008940; Mkrn2<em1(IMPC)Wtsi>/Mkrn2<em1(IMPC)Wtsi>
- Mlh1: Mlh1<tm1Rak>/Mlh1<tm1Rak> PMID:8674118; Mlh1<tm1Lisk>/Mlh1<tm1Lisk> PMID:8673133; Mlh1<tm1Wed>/Mlh1<tm1Wed> PMID:18337503; 1 more
- Mlh3: Mlh3<tm1Lpkn>/Mlh3<tm1Lpkn> PMID:12091911; Mlh3<tm1.1(KOMP)Vlcg>/Mlh3<tm1.1(KOMP)Vlcg>
- Mlx: Mlx<tm1.1(KOMP)Vlcg>/Mlx<tm1.1(KOMP)Vlcg>; Mlx<tm1.2Rne>/Mlx<tm1.2Rne> PMID:34669700
- Mlxipl: Mlxipl<tm1Kuy>/Mlxipl<tm1Kuy> PMID:34669700
- Mmel1: Mmel1<tm1Ldg>/Mmel1<tm1Ldg> PMID:15121861
- Mmrn1 (multimerin 1): Mmrn1<tm1b(EUCOMM)Hmgu>/Mmrn1<tm1b(EUCOMM)Hmgu>
- mn (miniature): mn/mn
- Mns1 (meiosis-specific nuclear structural protein 1): Mns1<tm1Jw>/Mns1<tm1Jw> PMID:22396656
- Morc1: Morc1<Tg(Tyr)1Az>/Morc1<Tg(Tyr)1Az> PMID:9826705; Morc1<Tg(Tyr)1Az>/Morc1<Tg(Tyr)1Az> PMID:26275923
- Morc2b: Morc2b<tm1Jw>/Morc2b<tm1Jw> PMID:29329290
- Mov10l1 (Mov10 like RISC complex RNA helicase 1): Mov10l1<tm1.2Eno>/Mov10l1<tm1.2Eno> PMID:20547853; Mov10l1<tm1.2Jw>/Mov10l1<tm1.2Jw> PMID:20534472
- Mpz: Mpz<ttrr>/Mpz<ttrr>
- Mroh9: Mroh9<tm1a(EUCOMM)Wtsi>/Mroh9<tm1a(EUCOMM)Wtsi>
- Msh4: Msh4<tm1Wed>/Msh4<tm1Wed> PMID:10809667
- Msh5: Msh5<tm1Rak>/Msh5<tm1Rak> PMID:9916805; Msh5<tm1Htr>/Msh5<tm1Htr> PMID:10072381
- Mybl1 (Myb proto-oncogene like 1): Mybl1<tm1Epr>/Mybl1<tm1Epr> PMID:21750041; Mybl1<repro9>/Mybl1<repro9> PMID:21750041; Mybl1<repro9>/Mybl1<tm1Epr> PMID:21750041
- Myo7a: Myo7a<sh1-6J>/Myo7a<sh1-6J>
- nad: nad/nad PMID:16542671
- Nanos2: Nanos2<tm1Ysa>/Nanos2<tm1Ysa> PMID:12947200; Nanos2<em1(IMPC)Bay>/Nanos2<em1(IMPC)Bay>
- Nanos3: Nanos3<tm1Ysa>/Nanos3<tm1Ysa> PMID:12947200
- Ncoa5: Ncoa5<tm1Hxia>/Ncoa5<+> PMID:24332041
- Ndc1: Ndc1<sks>/Ndc1<sks> PMID:3220432
- Nectin2: Nectin2<tm1Smu>/Nectin2<tm1Smu> PMID:12801998; Nectin2<tm1Vrr>/Nectin2<tm1Vrr> PMID:10733589
- Nectin3: Nectin3<tm1Ytk>/Nectin3<tm1Ytk> PMID:15728677
- Nek1: Nek1<kat>/Nek1<kat> PMID:9070925; Nek1<kat-2J>/Nek1<kat-2J> PMID:9070925; Nek1<em1(IMPC)Bay>/Nek1<em1(IMPC)Bay>
- Nell2: Nell2<em1Osb>/Nell2<em1Osb> PMID:32499443
- Neurl1a: Neurl1a<tm1Led>/Neurl1a<tm1Led> PMID:11585928
- Nexmif: Nexmif<em1(IMPC)Tcp>/Nexmif<em1(IMPC)Tcp>
- Nfia: Nfia<tm1Rmg>/Nfia<tm1Rmg> PMID:10518556
- Nhlh2: Nhlh2<tm1Irk>/Nhlh2<tm1Irk> PMID:9090387; Nhlh2<tm1b(KOMP)Mbp>/Nhlh2<tm1b(KOMP)Mbp>; Nhlh2<em1(IMPC)Mbp>/Nhlh2<em1(IMPC)Mbp>
- Nicol1: Nicol1<em1Osb>/Nicol1<em1Osb> PMID:37095084
- Nkapl: Nkapl<tm1(KOMP)Vlcg>/Nkapl<tm1(KOMP)Vlcg> PMID:25875095
- Nos1: Nos1<tm2Plh>/Nos1<tm2Plh> PMID:12072412
- Notch3: Notch3<hpbk>/Notch3<hpbk>
- Npc1: Npc1<m1N>/Npc1<m1N> PMID:16850391
- Npepps: Npepps<goku>/Npepps<goku> PMID:11376114
- Nphp1: Nphp1<tm1.1Hung>/Nphp1<tm1.1Hung> PMID:18684731; Nphp1<tm1.1(KOMP)Vlcg>/Nphp1<tm1.1(KOMP)Vlcg>
- Nphp4: Nphp4<nmf192>/Nphp4<nmf192> PMID:21078623; Nphp4<em1(IMPC)Bay>/Nphp4<em1(IMPC)Bay>
- Nr0b1: Nr0b1<tm1.1Lja>/Y PMID:11564714
- Nr5a1 (nuclear receptor subfamily 5, group A, member 1): Nr5a1<tm1.1Hain>/Nr5a1<tm1.1Hain> PMID:21820362
- Nsun2: Nsun2<Gt(D014D11)Wrst>/Nsun2<Gt(D014D11)Wrst> PMID:22144916; Nsun2<tm1a(EUCOMM)Wtsi>/Nsun2<tm1a(EUCOMM)Wtsi> PMID:22144916
- Nup210l: Nup210l<Tg(Gt(ROSA)26Sor-EGFP)130910Eps>/Nup210l<Tg(Gt(ROSA)26Sor-EGFP)130910Eps> PMID:20034429
- Nutm1: Nutm1<tm1b(KOMP)Wtsi>/Nutm1<tm1b(KOMP)Wtsi>; Nutm1<tm1Ger>/Nutm1<tm1Ger> PMID:30257209
- Nutm2: Nutm2<tm2b(EUCOMM)Wtsi>/Nutm2<tm2b(EUCOMM)Wtsi>
- Nxf2: Nxf2<tm1.2Jw>/Y PMID:19345203
- Nxph1: Nxph1<tm1Sud>/Nxph1<tm1Sud> PMID:9856994
- Oaz3 (ornithine decarboxylase antizyme 3): Oaz3<tm1Htan>/Oaz3<tm1Htan> PMID:19893612
- Oca2: Oca2<p-s>/Oca2<p-s> PMID:14402638; Oca2<p-6H>/Oca2<p-6H> PMID:5565073; Oca2<p-103G>/Oca2<p-103G>; 1 more
- ocd: ocd/ocd PMID:2013688
- Ocln: Ocln<tm2Sts>/Ocln<tm2Sts> PMID:11102513; Ocln<tm1Sts>/Ocln<tm1Sts> PMID:11102513
- Odad2: Odad2<em1(IMPC)Mbp>/Odad2<em1(IMPC)Mbp>
- Odf1: Odf1<tm1Shf>/Odf1<tm1Shf> PMID:22037768; Odf1<tm1b(EUCOMM)Hmgu>/Odf1<tm1b(EUCOMM)Hmgu>
- Odf2: Odf2<Gt(XL169)Byg>/Odf2<+> PMID:20550699; Odf2<tm1.2Sats>/Odf2<+> PMID:22265411
- Odf4: Odf4<tm1.1(KOMP)Vlcg>/Odf4<tm1.1(KOMP)Vlcg>
- olt: olt/olt
- Orai1 (ORAI calcium release-activated calcium modulator 1): Orai1<Gt(XL922)Byg>/Orai1<Gt(XL922)Byg> PMID:26969191
- Osbp2: Osbp2<tm1Arai>/Osbp2<tm1Arai> PMID:24245814
- Ovch2: Ovch2<tm1b(KOMP)Mbp>/Ovch2<tm1b(KOMP)Mbp>; Ovch2<em1Osb>/Ovch2<em1Osb> PMID:32499443
- P2rx1: P2rx1<tm1Chn>/P2rx1<tm1Chn> PMID:10638758
- Pacrg: Pacrg<em1(IMPC)J>/Pacrg<em1(IMPC)J>
- Pafah1b1: Pafah1b1<Gt(IRESBetageo)1Hha>/Pafah1b1<Gt(IRESBetageo)1Hha> PMID:13129914
- Pafah1b2: Pafah1b2<Gt(Betageo)1Cla>/Pafah1b2<Gt(Betageo)1Cla> PMID:12775763
- Paip1: Paip1<em1(IMPC)Tcp>/Paip1<em1(IMPC)Tcp>
- Paip2: Paip2<tm1.2Nso>/Paip2<tm1.2Nso> PMID:20739757
- Pank2: Pank2<tm1Jgt>/Pank2<tm1Jgt> PMID:15525657; Pank2<tm1.1Suja>/Pank2<tm1.1Suja> PMID:22815849; Pank2<em1(IMPC)Ccpcz>/Pank2<em1(IMPC)Ccpcz>
- Papolb: Papolb<tm1Tba>/Papolb<tm1Tba> PMID:12471261; Papolb<tm1.1(KOMP)Vlcg>/Papolb<tm1.1(KOMP)Vlcg>
- Parp11: Parp11<tm1(KOMP)Vlcg>/Parp11<tm1(KOMP)Vlcg> PMID:25673562
- Parp6: Parp6<em1Msco>/Parp6<em1Msco> PMID:34067418
- Patz1: Patz1<tm1Pchi>/Patz1<tm1Pchi> PMID:18241078
- Pax8: Pax8<tm1Pgr>/Pax8<tm1Pgr> PMID:17210747
- Pcm1: Pcm1<em1(IMPC)Tcp>/Pcm1<em1(IMPC)Tcp>
- Pdcl2: Pdcl2<em1Ncvc>/Pdcl2<em1Ncvc> PMID:36278277
- Pdilt: Pdilt<tm1Osb>/Pdilt<tm1Osb> PMID:22357757
- Pfdn5 (prefoldin 5): Pfdn5<nmf5a>/Pfdn5<nmf5a> PMID:20956523
- Pfn4: Pfn4<em1Hsc>/Pfn4<em1Hsc> PMID:35950913; Pfn4<em2Hsc>/Pfn4<em2Hsc> PMID:35950913
- Pgap1: Pgap1<tm1Osb>/Pgap1<tm1Osb> PMID:17711852
- Pgap6: Pgap6<em1(IMPC)Mbp>/Pgap6<em1(IMPC)Mbp>
- Pgk2: Pgk2<tm1Dao>/Pgk2<tm1Dao> PMID:19759366
- Pgm3 (phosphoglucomutase 3): Pgm3<mld1>/Pgm3<mld1> PMID:17548465; Pgm3<Gt(W037B08)Wrst>/Pgm3<mld1> PMID:17548465
- Phf7: Phf7<em1(IMPC)Wtsi>/Phf7<em1(IMPC)Wtsi>; Phf7<tm1b(EUCOMM)Hmgu>/Phf7<tm1b(EUCOMM)Hmgu>
- Pi4k2a: Pi4k2a<Gt(AK0094)Wtsi>/Pi4k2a<Gt(AK0094)Wtsi> PMID:19581584
- Pick1 (protein interacting with C kinase 1): Pick1<tm1Rlh>/Pick1<tm1Rlh> PMID:19258705
- Pithd1: Pithd1<tm1Ohi>/Pithd1<tm1Ohi> PMID:31915251
- Piwil1: Piwil1<tm1Hfl>/Piwil1<tm1Hfl> PMID:12062093; Piwil1<tm1.1Embrp>/Piwil1<+> PMID:22121019; Piwil1<tm1.2Embrp>/Piwil1<tm1.2Embrp> PMID:22121019; 1 more
- Piwil2 (piwi-like RNA-mediated gene silencing 2): Piwil2<tm1Nkn>/Piwil2<tm1Nkn> PMID:14736746; Piwil2<tm1.1Doca>/Piwil2<tm1.1Doca> PMID:22020280
- Pla2g2c (phospholipase A2, group IIC): Pla2g2c<tm1b(EUCOMM)Wtsi>/Pla2g2c<tm1b(EUCOMM)Wtsi>
- Pla2g6: Pla2g6<tm1Zyao>/Pla2g6<tm1Zyao> PMID:25337551; Pla2g6<tm1a(EUCOMM)Wtsi>/Pla2g6<tm1a(EUCOMM)Wtsi>
- Plcb1: Plcb1<em1(IMPC)Mbp>/Plcb1<em1(IMPC)Mbp>
- Plcb2: Plcb2<tm1b(KOMP)Wtsi>/Plcb2<tm1b(KOMP)Wtsi>
- Plcd4: Plcd4<tm1Kfu>/Plcd4<tm1Kfu> PMID:11340203
- Pld6: Pld6<tm1.1Mafr>/Pld6<tm1.1Mafr> PMID:21397848; Pld6<tm1.1Hsas>/Pld6<tm1.1Hsas> PMID:21397847
- Plekha1: Plekha1<Gt(ROSA)82Sor>/Plekha1<Gt(ROSA)82Sor> PMID:19056881
- Plin2: Plin2<Gt(OST170322)Lex>/Plin2<Gt(OST170322)Lex>
- Pmfbp1: Pmfbp1<em1Wli>/Pmfbp1<em1Wli> PMID:30032984; Pmfbp1<em#Jfw>/Pmfbp1<em#Jfw> PMID:30298696
- Pmis2: Pmis2<tm1Osb>/Pmis2<tm1Osb> PMID:22621904
- Pms2: Pms2<tm1Lisk>/Pms2<tm1Lisk> PMID:7628019; Pms2<tm1Lisk>/Pms2<tm1Lisk> PMID:20624957
- Pnldc1: Pnldc1<em1Nkn>/Pnldc1<em1Nkn> PMID:29444933; Pnldc1<em2Nkn>/Pnldc1<em2Nkn> PMID:29444933; Pnldc1<em1(IMPC)Bay>/Pnldc1<em1(IMPC)Bay>
- Poc1a: Poc1a<cha>/Poc1a<cha> PMID:15177549; Poc1a<tm1.1(KOMP)Mbp>/Poc1a<tm1.1(KOMP)Mbp>
- Poc1b: Poc1b<em1Xjzha>/Poc1b<em1Xjzha> PMID:37070736
- Pomgnt1: Pomgnt1<Gt(OST179231)Lex>/Pomgnt1<Gt(OST179231)Lex> PMID:16458488
- Pomk: Pomk<Gt(OST243203)Lex>/Pomk<Gt(OST243203)Lex> PMID:21746835
- Pou2af3: Pou2af3<tm1b(NCOM)Mfgc>/Pou2af3<tm1b(NCOM)Mfgc>
- Ppargc1a: Ppargc1a<tm2Brsp>/Ppargc1a<tm2Brsp> PMID:17932564
- Ppm1d: Ppm1d<tm1Lad>/Ppm1d<tm1Lad> PMID:11809801
- Ppp1cc: Ppp1cc<tm1Var>/Ppp1cc<tm1Var> PMID:9882500; Ppp1cc<em1(IMPC)Wtsi>/Ppp1cc<em1(IMPC)Wtsi>

Phenotype: male infertility
physiological inability of a male organism to produce live offspring
Identifier: MP:0001925
Synonyms: male infertile; male sterile; male sterility
Parent terms: is a infertility; is a abnormal male reproductive system physiology
